RP1-228H13.5
Homo sapiens, miEAA, NPInter precursor

microRNAs (4):
- hsa-mir-107
- hsa-mir-137
- hsa-mir-32
- hsa-mir-6838
